Organism: Homo sapiens
Source: Enrichr library DisGeNET
Set type: genes associated with a disease
Resource: https://www.disgenet.org

Genes (10):
- PPARG (peroxisome proliferator activated receptor gamma)
- LIPE (lipase E, hormone sensitive type)
- AKT2 (AKT serine/threonine kinase 2)
- CIDEC (cell death inducing DFFA like effector c)
- LMNA (lamin A/C)
- ZMPSTE24 (zinc metallopeptidase STE24)
- BSCL2 (BSCL2 lipid droplet biogenesis associated, seipin)
- PPP1R3A (protein phosphatase 1 regulatory subunit 3A)
- CAV1 (caveolin 1)
- PLIN1 (perilipin 1)

Gene set: Familial Partial Lipodystrophy, Type 3
